Organism: Homo sapiens
Source: Gene Ontology annotations
Aspect: molecular function
Evidence codes: IBA biological aspect of ancestor; IDA direct assay; IEA electronic annotation

Genes annotated directly (1):
- HAAO: enables, IDA PMID:12007609; IDA PMID:28792876; IDA PMID:7514594; IEA; 1 more

GO term: 3-hydroxyanthranilate 3,4-dioxygenase activity
Catalysis of the reaction: 3-hydroxyanthranilate + O2 = cis,cis-2-amino-3-(3-oxoprop-1-enyl)but-2-enedioate + H+.
Identifier: GO:0000334
Parent terms: is a oxidoreductase activity, acting on single donors with incorporation of molecular oxygen, incorporation of two atoms of oxygen
